regulation of DNA repair
Bos taurus, Gene Ontology annotations

Any process that modulates the frequency, rate or extent of DNA repair.

Identifier: GO:0006282
Parent terms: is a regulation of DNA metabolic process; is a regulation of cellular response to stress
Regulates: regulates DNA repair
Child terms with annotated genes: regulation of mismatch repair (3); negative regulation of DNA repair (28); positive regulation of DNA repair (78); regulation of single strand break repair (1); regulation of base-excision repair (1); regulation of double-strand break repair (86); regulation of nucleotide-excision repair (2)
Aspect: biological process
Evidence codes: IBA biological aspect of ancestor; IEA electronic annotation; ISS sequence or structural similarity

Genes annotated directly (3):
- USP1 (ubiquitin specific peptidase 1): involved in, IEA; ISS
- RADX (RPA1 related single stranded DNA binding protein, X-linked): involved in, IBA
- PARG (poly(ADP-ribose) glycohydrolase): involved in, IEA; IBA

Genes annotated directly: involved in, IEA (10):
- ACTL6A (actin like 6A)
- BKGD (beta-keto-L-gulonate decarboxylase)
- CDK9 (cyclin dependent kinase 9)
- INO80C (INO80 complex subunit C)
- NFRKB (nuclear factor related to kappaB binding protein)
- RIOX1 (ribosomal oxygenase 1)
- RUVBL1 (RuvB like AAA ATPase 1)
- RUVBL2 (RuvB like AAA ATPase 2)
- TFPT (TCF3 fusion partner)
- YY1 (YY1 transcription factor)

Further genes annotated to more specific terms (110):
- ABL1 (ABL proto-oncogene 1, non-receptor tyrosine kinase)
- ABRAXAS1 (abraxas 1, BRCA1 A complex subunit)
- ACTB (actin beta)
- ACTR2 (actin related protein 2)
- AGER (advanced glycosylation end-product specific receptor)
- AUNIP (aurora kinase A and ninein interacting protein)
- AXIN2 (axin 2)
- BABAM1 (BRISC and BRCA1 A complex member 1)
- BABAM2 (BRISC and BRCA1 A complex member 2)
- BRCA1 (BRCA1 DNA repair associated)
- BRCC3 (BRCA1/BRCA2-containing complex subunit 3)
- C1QBP (complement C1q binding protein)
- CCDC117 (coiled-coil domain containing 117)
- CEBPG (CCAAT enhancer binding protein gamma)
- CGAS (cyclic GMP-AMP synthase)
- CHEK1 (checkpoint kinase 1)
- CREBBP (CREB binding protein)
- CSNK2A1 (casein kinase 2 alpha 1)
- CYREN (cell cycle regulator of NHEJ)
- DEK (DEK proto-oncogene)
- DHX9 (DExH-box helicase 9)
- DYRK1A (dual specificity tyrosine phosphorylation regulated kinase 1A)
- EGFR (epidermal growth factor receptor)
- EP300 (E1A binding protein p300)
- ERCC6 (ERCC excision repair 6, chromatin remodeling factor)
- ERCC8 (ERCC excision repair 8, CSA ubiquitin ligase complex subunit)
- EYA2 (EYA transcriptional coactivator and phosphatase 2)
- EYA3 (EYA transcriptional coactivator and phosphatase 3)
- EYA4 (EYA transcriptional coactivator and phosphatase 4)
- FAM168A (family with sequence similarity 168 member A)
- FBH1 (F-box DNA helicase 1)
- FGF10 (fibroblast growth factor 10)
- FIGNL1 (fidgetin like 1)
- FIRRM (FIGNL1 interacting regulator of recombination and mitosis)
- FOXM1 (forkhead box M1)
- FUS (FUS RNA binding protein)
- G3X6P7
- HDAC10 (histone deacetylase 10)
- HDGFL2 (HDGF like 2)
- HELB (DNA helicase B)
- HELQ (helicase, POLQ like)
- HMGA2 (high mobility group AT-hook 2)
- HSF1 (heat shock transcription factor 1)
- ING3 (inhibitor of growth family member 3)
- KAT5 (lysine acetyltransferase 5)
- KLHL15 (kelch like family member 15)
- KMT5B (lysine methyltransferase 5B)
- KMT5C (lysine methyltransferase 5C)
- MAD2L2 (mitotic arrest deficient 2 like 2)
- MAGEF1 (MAGE family member F1)
- MBTD1 (mbt domain containing 1)
- MRGBP (MRG domain binding protein)
- MRNIP (MRN complex interacting protein)
- NBN (nibrin)
- NPAS2 (neuronal PAS domain protein 2)
- NUDT16L1 (nudix hydrolase 16 like 1)
- OOEP (oocyte expressed protein)
- PARP1 (poly(ADP-ribose) polymerase 1)
- PARPBP (PARP1 binding protein)
- PCNA (proliferating cell nuclear antigen)
- PIAS4 (protein inhibitor of activated STAT 4)
- PLK1 (polo like kinase 1)
- PML (PML nuclear body scaffold)
- PNKP (polynucleotide kinase 3'-phosphatase)
- POLQ (DNA polymerase theta)
- POT1 (protection of telomeres 1)
- PPP4C (protein phosphatase 4 catalytic subunit)
- PPP4R2 (protein phosphatase 4 regulatory subunit 2)
- PPP4R3A (protein phosphatase 4 regulatory subunit 3A)
- PPP4R3B (protein phosphatase 4 regulatory subunit 3B)
- PRKCD (protein kinase C delta)
- PRKCG (protein kinase C gamma)
- RAD50 (RAD50 double strand break repair protein)
- RAD51 (RAD51 recombinase)
- RAD51AP1 (RAD51 associated protein 1)
- RIF1 (replication timing regulatory factor 1)
- RNF126 (ring finger protein 126)
- RNF168 (ring finger protein 168)
- RNF169 (ring finger protein 169)
- RNF8 (ring finger protein 8)
- RTEL1 (regulator of telomere elongation helicase 1)
- SETD2 (SET domain containing 2, histone lysine methyltransferase)
- SHLD1 (shieldin complex subunit 1)
- SHLD3 (shieldin complex subunit 3)
- SIRT1 (sirtuin 1)
- SIRT6 (sirtuin 6)
- SKP2 (S-phase kinase associated protein 2)
- SLF1 (SMC5-SMC6 complex localization factor 1)
- SLF2 (SMC5-SMC6 complex localization factor 2)
- SPIRE1 (spire type actin nucleation factor 1)
- SPIRE2 (spire type actin nucleation factor 2)
- TERF2IP (TERF2 interacting protein)
- TEX15 (testis expressed 15, meiosis and synapsis associated)
- TIGAR (TP53 induced glycolysis regulatory phosphatase)
- TIMELESS (timeless circadian regulator)
- TMEM161A (transmembrane protein 161A)
- TP53BP1 (tumor protein p53 binding protein 1)
- TRIM28 (tripartite motif containing 28)
- TWIST1 (twist family bHLH transcription factor 1)
- UBQLN4 (ubiquilin 4)
- UCHL3 (ubiquitin C-terminal hydrolase L3)
- UIMC1 (ubiquitin interaction motif containing 1)
- VPS72 (vacuolar protein sorting 72 homolog)
- WAS (WASP actin nucleation promoting factor)
- WDR48 (WD repeat domain 48)
- WHR1 (winged helix repair factor 1)
- WRAP53 (WD repeat containing antisense to TP53)
- YEATS4 (YEATS domain containing 4)
- ZCWPW1 (zinc finger CW-type and PWWP domain containing 1)
- ZNF365 (zinc finger protein 365)
